Organism: Homo sapiens
Source: Harmonizome dataset GO Biological Process Annotations 2015
Set type: biological process

Genes (25):
CCN1, STRA6, TRIP11, LUZP1, DAND5, BMP4, LMO4, ANK2, HEG1, FRS2, SMAD4, NPHP3, GATA4, CRELD1, TBX20, GATA3, SALL1, NPRL3, HOXA13, HES1, TBX5, GJA5, NKX2-5, SALL4, XIRP2

Gene list: cardiac septum development
The progression of a cardiac septum over time, from its initial formation to the mature structure. (Gene Ontology, GO_0003279)
Link: http://amigo.geneontology.org/amigo/term/GO:0003279
